myotome (part 1 of 3)
Danio rerio, Alliance of Genome Resources curated wild-type expression

Muscle that develops from somite and gives rise to body wall muscle masses.

Identifier: ZFA:0001056
Synonyms: myomeres
Parent terms: is a anatomical entity; is a muscle; part of trunk musculature
Child terms with annotated genes: myotome somite 14 (1); myotome somite 4 (1); myotome somite 7 (1); myotome somite 1 (1); myotome somite 10 (1); epaxial myotome region (6); hypaxial myotome region (106); myoseptum (108)
Aspect: zebrafish anatomy

Genes expressed here (819):
- casq2: (Segmentation:20-25 somites, RNA in situ); (Pharyngula:Prim-25, RNA in situ); 5 more
- fbp2: (Hatching:Long-pec, RNA in situ); (Segmentation:26+ somites, RNA in situ); 5 more
- socs1a: (Segmentation:20-25 somites, RNA in situ); (Larval:Day 5, RNA in situ); 6 more
- gpia: (Segmentation:20-25 somites, RNA in situ); (Pharyngula:Prim-15, RNA in situ); 3 more
- lmbr1l: (Segmentation:26+ somites, RNA in situ); (Segmentation:20-25 somites, RNA in situ); 1 more
- ier3: (Pharyngula:Prim-15, RNA in situ); (Pharyngula:Prim-5, RNA in situ); 4 more
- jam3b: (Segmentation:20-25 somites, RNA in situ) PMID:22815827; (Pharyngula:Prim-5, RNA in situ) PMID:22180726
- dtnba: (Pharyngula:Prim-15, RNA in situ); (Pharyngula:Prim-5, RNA in situ); 5 more
- aqp4: (Pharyngula:Prim-25, RNA in situ) PMID:30951885; (Pharyngula:Prim-5, RNA in situ) PMID:30951885; 3 more
- pdcd11: (Pharyngula:Prim-5, RNA in situ); (Hatching:Long-pec, RNA in situ); 5 more
- phb1: (Segmentation:20-25 somites, RNA in situ); (Pharyngula:Prim-5, RNA in situ); 1 more
- aldh1a2 (aldehyde dehydrogenase 1 family, member A2): (Segmentation:14-19 somites, RNA in situ) PMID:11688558
- im:7141073: (Pharyngula:Prim-5, RNA in situ); (Segmentation:26+ somites, RNA in situ); 1 more
- nap1l1: (Pharyngula:Prim-5, RNA in situ) PMID:31669493
- phb2b: (Segmentation:20-25 somites, RNA in situ); (Segmentation:26+ somites, RNA in situ); 1 more
- ptx3a: (Hatching:Long-pec, RNA in situ); (Pharyngula:High-pec, RNA in situ)
- sgcd (sarcoglycan, delta (dystrophin-associated glycoprotein)): (Larval:Day 5, immunohistochemistry) PMID:15707578
- smyd1a: (Segmentation:20-25 somites, RNA in situ); (Segmentation:26+ somites, RNA in situ); 1 more
- mybpc2b: (Hatching:Long-pec, RNA in situ); (Larval:Day 5, RNA in situ); 6 more
- crip2: (Pharyngula:Prim-5, RNA in situ) PMID:40074973; (Segmentation:14-19 somites, RNA in situ) PMID:40074973
- rrbp1b: (Pharyngula:Prim-15, RNA in situ); (Pharyngula:Prim-25, RNA in situ)
- hsp90aa1.1: (Adult, RT-PCR) PMID:39915694; (Segmentation:1-4 somites, RNA in situ) PMID:19007914; 2 more
- cav4b: (Segmentation:20-25 somites, RNA in situ); (Pharyngula:Prim-5, RNA in situ); 3 more
- im:7147630: (Segmentation:26+ somites, RNA in situ); (Pharyngula:Prim-15, RNA in situ); 3 more
- tcap: (Larval:Day 4, RNA in situ) PMID:19679566
- eif6: (Pharyngula:Prim-5, RNA in situ); (Pharyngula:Prim-15, RNA in situ); 3 more
- meox2b: (Segmentation:26+ somites, RNA in situ) PMID:25119043
- sb:cb234: (Pharyngula:Prim-5, RNA in situ); (Segmentation:26+ somites, RNA in situ); 1 more
- mapk1: (Segmentation:20-25 somites, RNA in situ); (Pharyngula:Prim-5, RNA in situ); 1 more
- cpt1ab: (Pharyngula:Prim-5, RNA in situ) PMID:41307307; (Larval:Protruding-mouth, RNA in situ) PMID:41307307; 1 more
- abl2: (Pharyngula:Prim-5, RNA in situ); (Segmentation:20-25 somites, RNA in situ); 1 more
- slc25a33: (Pharyngula:Prim-25, RNA in situ); (Pharyngula:Prim-15, RNA in situ); 5 more
- tcf12: (Pharyngula:Prim-25, RNA in situ); (Pharyngula:Prim-15, RNA in situ)
- nap1l4a: (Pharyngula:Prim-5, RNA in situ); (Pharyngula:Prim-5, RNA in situ) PMID:31669493; 4 more
- qki2: (Segmentation:20-25 somites, RNA in situ); (Segmentation:26+ somites, RNA in situ); 2 more
- yy1a: (Larval:Protruding-mouth, RNA in situ) PMID:26924789
- glula: (Pharyngula:Prim-15, RNA in situ); (Segmentation:26+ somites, RNA in situ); 5 more
- mafaa: (Segmentation:26+ somites, RNA in situ); (Pharyngula:Prim-25, RNA in situ); 3 more
- pdlim3a: (Pharyngula:Prim-15, RNA in situ) PMID:17045553; (Pharyngula:Prim-5, RNA in situ) PMID:17045553
- myf5: (Segmentation:26+ somites, RNA in situ); (Pharyngula:Prim-5, RNA in situ); 1 more
- coxfa4b: (Segmentation:26+ somites, RNA in situ); (Pharyngula:Prim-5, RNA in situ); 1 more
- myl1: (Pharyngula:Prim-15, RNA in situ); (Segmentation:26+ somites, RNA in situ); 7 more
- pomgnt1: (Pharyngula:Prim-15, RNA in situ) PMID:18632251; (Segmentation:14-19 somites, RNA in situ) PMID:18632251
- txlnba: (Pharyngula:Prim-25, RNA in situ); (Pharyngula:High-pec, RNA in situ); 2 more
- c1qbp: (Segmentation:20-25 somites, RNA in situ); (Pharyngula:Prim-5, RNA in situ); 1 more
- ccdc191: (Pharyngula:High-pec, RNA in situ); (Hatching:Long-pec, RNA in situ); 2 more
- angptl1a: (Segmentation:26+ somites, RNA in situ) PMID:15939380
- sp5l: (Pharyngula:Prim-5, RNA in situ); (Segmentation:26+ somites, RNA in situ); 1 more
- smad9: (Pharyngula:Prim-15, RNA in situ); (Pharyngula:Prim-25, RNA in situ)
- ier5l: (Pharyngula:Prim-25, RNA in situ); (Pharyngula:Prim-15, RNA in situ); 2 more
- ap1s1: (Segmentation:20-25 somites, RNA in situ); (Segmentation:26+ somites, RNA in situ); 1 more
- ckma: (Pharyngula:Prim-5, RNA in situ); (Segmentation:14-19 somites, RNA in situ); 2 more
- dnttip2: (Segmentation:20-25 somites, RNA in situ); (Segmentation:26+ somites, RNA in situ); 1 more
- si:ch73-141c7.1: (Pharyngula:Prim-5, RNA in situ); (Segmentation:20-25 somites, RNA in situ); 4 more
- itgb1b: (Segmentation:26+ somites, RNA in situ); (Pharyngula:Prim-5, RNA in situ); 1 more
- pgm1: (Pharyngula:Prim-15, RNA in situ); (Segmentation:26+ somites, RNA in situ); 5 more
- rnd3a: (Pharyngula:Prim-5, RNA in situ); (Segmentation:26+ somites, RNA in situ); 1 more
- sb:cb439: (Segmentation:26+ somites, RNA in situ); (Segmentation:20-25 somites, RNA in situ); 1 more
- myog: (Segmentation:26+ somites, RNA in situ); (Segmentation:20-25 somites, RNA in situ) PMID:30315160; 4 more
- gjc4b: (Segmentation:10-13 somites, RNA in situ) PMID:19007914; (Segmentation:14-19 somites, RNA in situ) PMID:19007914
- gars1: (Larval:Protruding-mouth, RNA in situ) PMID:27008886
- ddx27: (Segmentation:20-25 somites, RNA in situ); (Pharyngula:Prim-5, RNA in situ); 2 more
- aldoaa: (Segmentation:20-25 somites, RNA in situ); (Pharyngula:Prim-5, RNA in situ); 1 more
- myca (MYC proto-oncogene, bHLH transcription factor a): (Segmentation:14-19 somites, RNA in situ) PMID:17471504; (Segmentation:10-13 somites, RNA in situ) PMID:17471504; 2 more
- src: (Segmentation:26+ somites, RNA in situ); (Segmentation:20-25 somites, RNA in situ); 1 more
- ddx21: (Segmentation:26+ somites, RNA in situ); (Segmentation:14-19 somites, RNA in situ); 2 more
- cux1b (cut like homeobox 1b): (Segmentation:20-25 somites, RNA in situ); (Hatching:Long-pec, RNA in situ); 5 more
- adob (2-aminoethanethiol dioxygenase b): (Pharyngula:Prim-15, RNA in situ); (Segmentation:20-25 somites, RNA in situ); 3 more
- adprh: (Segmentation:26+ somites, RNA in situ); (Segmentation:20-25 somites, RNA in situ); 3 more
- triap1: (Segmentation:20-25 somites, RNA in situ); (Segmentation:26+ somites, RNA in situ); 2 more
- esrp2: (Segmentation:20-25 somites, RNA in situ); (Pharyngula:Prim-5, RNA in situ); 1 more
- yars1: (Segmentation:26+ somites, RNA in situ); (Segmentation:20-25 somites, RNA in situ); 1 more
- rtn3: (Pharyngula:Prim-25, RNA in situ); (Pharyngula:Prim-15, RNA in situ); 5 more
- sb:cb247: (Segmentation:20-25 somites, RNA in situ); (Segmentation:26+ somites, RNA in situ); 1 more
- sgca: (Segmentation:20-25 somites, RNA in situ); (Pharyngula:Prim-25, RNA in situ); 5 more
- im:7140323: (Segmentation:26+ somites, RNA in situ); (Segmentation:20-25 somites, RNA in situ); 5 more
- srlb (sarcalumenin b): (Pharyngula:High-pec, RNA in situ); (Pharyngula:Prim-15, RNA in situ); 5 more
- ttc27: (Segmentation:26+ somites, RNA in situ); (Segmentation:20-25 somites, RNA in situ); 1 more
- twist1a: (Segmentation:20-25 somites, RNA in situ) PMID:17685477; (Segmentation:20-25 somites, RNA in situ) PMID:17567594; 3 more
- gcdha: (Hatching:Long-pec, RNA in situ); (Segmentation:20-25 somites, RNA in situ); 5 more
- ankrd1b: (Larval:Day 4, RNA in situ) PMID:30252882; (Larval:Day 5, RNA in situ); 6 more
- sh3bp5la: (Segmentation:14-19 somites, RNA in situ)
- pin1 (peptidylprolyl cis/trans isomerase, NIMA-interacting 1): (Pharyngula:Prim-5, immunohistochemistry) PMID:28426725; (Hatching:Long-pec, immunohistochemistry) PMID:28426725
- mpc2b: (Pharyngula:Prim-5, RNA in situ); (Segmentation:20-25 somites, RNA in situ); 3 more
- atp1a2a: (Pharyngula:Prim-25, RNA in situ); (Hatching:Long-pec, RNA in situ); 2 more
- ctps1a: (Pharyngula:Prim-5, RNA in situ); (Segmentation:26+ somites, RNA in situ); 1 more
- sestd1: (Pharyngula:Prim-5, RNA in situ); (Segmentation:20-25 somites, RNA in situ); 1 more
- tent5ba: (Segmentation:26+ somites, RNA in situ); (Pharyngula:Prim-5, RNA in situ); 1 more
- orai1b: (Larval:Protruding-mouth, RNA in situ) PMID:22302996; (Hatching:Long-pec, RNA in situ) PMID:22302996
- st8sia6 (ST8 alpha-N-acetyl-neuraminide alpha-2,8-sialyltransferase 6): (Pharyngula:Prim-5, RNA in situ) PMID:30709055
- nop58: (Segmentation:20-25 somites, RNA in situ); (Segmentation:26+ somites, RNA in situ); 1 more
- pdlim4 (PDZ and LIM domain 4): (Larval:Day 4, RNA in situ) PMID:17045553; (Hatching:Long-pec, RNA in situ) PMID:17045553
- fmnl3: (Pharyngula:Prim-5, RNA in situ) PMID:23072729
- timm13: (Segmentation:26+ somites, RNA in situ); (Segmentation:20-25 somites, RNA in situ); 1 more
- cluha: (Segmentation:20-25 somites, RNA in situ); (Segmentation:26+ somites, RNA in situ); 4 more
- ndufs7: (Pharyngula:Prim-25, RNA in situ); (Segmentation:26+ somites, RNA in situ); 5 more
- si:ch73-52f24.4: (Segmentation:26+ somites, RNA in situ); (Segmentation:20-25 somites, RNA in situ); 1 more
- adkb: (Pharyngula:Prim-25, RNA in situ); (Pharyngula:Prim-15, RNA in situ)
- pygma: (Pharyngula:High-pec, RNA in situ); (Hatching:Long-pec, RNA in situ); 7 more
- tnnt2d: (Hatching:Long-pec, RNA in situ); (Segmentation:20-25 somites, RNA in situ); 5 more
- ldlrap1a: (Pharyngula:Prim-25, RNA in situ); (Pharyngula:Prim-15, RNA in situ)
- lims2: (Pharyngula:High-pec, RNA in situ); (Pharyngula:Prim-25, RNA in situ); 5 more
- flot1b: (Segmentation:26+ somites, RNA in situ); (Segmentation:20-25 somites, RNA in situ); 1 more
- pdlim2: (Larval:Day 4, RNA in situ) PMID:17045553
- gspt1: (Pharyngula:Prim-15, RNA in situ); (Pharyngula:Prim-5, RNA in situ); 3 more
- tgfbi: (Pharyngula:High-pec, RNA in situ); (Segmentation:1-4 somites, RNA in situ) PMID:19007914; 4 more
- cyc1: (Pharyngula:Prim-25, RNA in situ); (Pharyngula:Prim-5, RNA in situ); 3 more
- ndufa9a: (Pharyngula:Prim-25, RNA in situ); (Pharyngula:High-pec, RNA in situ); 5 more
- lars1b: (Pharyngula:Prim-25, RNA in situ); (Pharyngula:Prim-15, RNA in situ)
- rrs1 (ribosome biogenesis regulator 1 homolog): (Pharyngula:Prim-5, RNA in situ); (Segmentation:20-25 somites, RNA in situ); 3 more
- bach2a: (Pharyngula:Prim-15, RNA in situ) PMID:32132179; (Pharyngula:Prim-5, RNA in situ) PMID:32132179; 1 more
- tpm1: (Pharyngula:High-pec, RNA in situ); (Segmentation:20-25 somites, RNA in situ); 6 more
- mef2ca: (Segmentation:20-25 somites, RNA in situ); (Larval:Protruding-mouth, RNA in situ) PMID:33020460; 5 more
- fstl1b: (Pharyngula:Prim-25, RNA in situ); (Pharyngula:Prim-15, RNA in situ)
- klf15: (Pharyngula:Prim-25, RNA in situ); (Pharyngula:Prim-25, RNA in situ) PMID:26015096; 5 more
- si:ch211-214e3.5: (Hatching:Long-pec, RNA in situ); (Pharyngula:Prim-5, RNA in situ); 5 more
- ankha: (Larval:Day 4, RNA in situ) PMID:39311118; (Larval:Protruding-mouth, RNA in situ) PMID:39311118
- sucla2 (succinate-CoA ligase ADP-forming subunit beta): (Segmentation:20-25 somites, RNA in situ); (Pharyngula:Prim-15, RNA in situ); 3 more
- irf4b: (Pharyngula:Prim-15, RNA in situ); (Pharyngula:Prim-25, RNA in situ)
- ddx39ab: (Segmentation:14-19 somites, RNA in situ) PMID:29636379
- tnni2a.2: (Pharyngula:Prim-5, RNA in situ); (Segmentation:20-25 somites, RNA in situ); 3 more
- myf6: (Segmentation:26+ somites, RNA in situ); (Pharyngula:Prim-5, RNA in situ); 3 more
- wnt11f2: (Segmentation:20-25 somites, RNA in situ); (Pharyngula:Prim-5, RNA in situ); 1 more
- hjv: (Segmentation:26+ somites, RNA in situ) PMID:21113736
- zgc:110181: (Larval:Day 5, RNA in situ); (Pharyngula:Prim-15, RNA in situ); 6 more
- sema5a: (Segmentation:14-19 somites, RNA in situ) PMID:19059233; (Pharyngula:Prim-5, RNA in situ) PMID:19059233
- tomm70: (Pharyngula:Prim-5, RNA in situ); (Segmentation:26+ somites, RNA in situ); 1 more
- kdm5bb (lysine demethylase 5Bb): (Segmentation:26+ somites, RNA in situ); (Pharyngula:Prim-5, RNA in situ); 1 more
- im:7159100: (Segmentation:26+ somites, RNA in situ); (Pharyngula:Prim-25, RNA in situ); 3 more
- zgc:91999: (Segmentation:20-25 somites, RNA in situ); (Pharyngula:Prim-15, RNA in situ); 5 more
- mmp9: (Pharyngula:Prim-5, immunohistochemistry) PMID:34842731
- ntn2: (Pharyngula:Prim-5, RNA in situ) PMID:22003409
- tomm40l: (Segmentation:14-19 somites, RNA in situ)
- pcdh7b: (Pharyngula:Prim-15, RNA in situ); (Pharyngula:Prim-25, RNA in situ)
- denr: (Segmentation:20-25 somites, RNA in situ); (Pharyngula:Prim-15, RNA in situ); 5 more
- phlda1: (Pharyngula:Prim-25, RNA in situ); (Pharyngula:Prim-15, RNA in situ); 4 more
- psip1a: (Pharyngula:Prim-25, RNA in situ); (Pharyngula:High-pec, RNA in situ); 6 more
- mfn2: (Pharyngula:Prim-5, RNA in situ) PMID:20951042
- rras2: (Pharyngula:Prim-25, RNA in situ); (Pharyngula:Prim-15, RNA in situ)
- eif2s1b: (Segmentation:14-19 somites, RNA in situ); (Segmentation:20-25 somites, RNA in situ); 2 more
- mical2b: (Pharyngula:Prim-15, RNA in situ); (Pharyngula:Prim-25, RNA in situ)
- slco1d1: (Segmentation:20-25 somites, RNA in situ); (Pharyngula:High-pec, RNA in situ); 5 more
- trpm4b3: (Pharyngula:Prim-25, RNA in situ); (Pharyngula:Prim-5, RNA in situ); 5 more
- xpo4: (Segmentation:26+ somites, RNA in situ); (Segmentation:20-25 somites, RNA in situ); 1 more
- mymx: (Segmentation:5-9 somites, RNA in situ) PMID:41321131; (Segmentation:20-25 somites, RNA in situ) PMID:29078404; 5 more
- wu:fc57f07: (Pharyngula:Prim-5, RNA in situ); (Pharyngula:Prim-25, RNA in situ)
- zgc:100829: (Segmentation:20-25 somites, RNA in situ); (Segmentation:26+ somites, RNA in situ); 1 more
- hdlbpa: (Segmentation:26+ somites, RNA in situ); (Segmentation:20-25 somites, RNA in situ); 1 more
- crabp1b (cellular retinoic acid binding protein 1b): (Hatching:Long-pec, RNA in situ) PMID:16008556
- lama1: (Larval:Protruding-mouth, RNA in situ) PMID:16522196; (Larval:Protruding-mouth, RNA in situ) PMID:22859503; 2 more
- postnb (periostin, osteoblast specific factor b): (Hatching:Long-pec, RNA in situ); (Pharyngula:Prim-15, RNA in situ); 4 more
- desmb: (Larval:Protruding-mouth, RNA in situ) PMID:33820917
- im:7146467: (Pharyngula:Prim-15, RNA in situ); (Pharyngula:Prim-5, RNA in situ); 3 more
- im:7151449: (Pharyngula:High-pec, RNA in situ); (Pharyngula:Prim-5, RNA in situ); 5 more
- im:6912125: (Segmentation:26+ somites, RNA in situ); (Segmentation:20-25 somites, RNA in situ); 1 more
- cct4: (Segmentation:20-25 somites, RNA in situ); (Segmentation:26+ somites, RNA in situ); 5 more
- chd7: (Pharyngula:Prim-25, RNA in situ)
- mc4r: (Adult, RNA in situ) PMID:27156808
- bcl2l10: (Segmentation:14-19 somites, RNA in situ) PMID:16282981
- gipc2: (Segmentation:20-25 somites, RNA in situ); (Segmentation:26+ somites, RNA in situ); 1 more
- wipf3: (Segmentation:26+ somites, RNA in situ); (Segmentation:20-25 somites, RNA in situ); 1 more
- col6a4a: (Hatching:Long-pec, RNA in situ) PMID:26362255; (Larval:Day 5, RNA in situ) PMID:26362255
- hspd1: (Pharyngula:High-pec, RNA in situ); (Pharyngula:Prim-25, RNA in situ); 5 more
- ehbp1l1a: (Segmentation:26+ somites, RNA in situ); (Pharyngula:Prim-25, RNA in situ); 3 more
- pvalb4: (Segmentation:20-25 somites, RNA in situ); (Hatching:Long-pec, RNA in situ); 6 more
- eef2l2: (Pharyngula:Prim-5, RNA in situ); (Pharyngula:Prim-25, RNA in situ); 5 more
- sema3aa: (Segmentation:14-19 somites, RNA in situ) PMID:10386838; (Segmentation:10-13 somites, RNA in situ) PMID:10386838; 2 more
- msrb3 (methionine sulfoxide reductase B3): (Pharyngula:Prim-15, RNA in situ); (Segmentation:26+ somites, RNA in situ); 3 more
- rrp1: (Pharyngula:Prim-5, RNA in situ); (Segmentation:26+ somites, RNA in situ); 1 more
- npm1a: (Segmentation:26+ somites, RNA in situ); (Pharyngula:Prim-5, RNA in situ); 1 more
- ak1 (adenylate kinase 1): (Pharyngula:Prim-15, RNA in situ); (Segmentation:26+ somites, RNA in situ); 5 more
- nrip1a: (Pharyngula:Prim-25, RNA in situ); (Pharyngula:Prim-15, RNA in situ)
- gtpbp1l: (Pharyngula:Prim-5, RNA in situ); (Segmentation:20-25 somites, RNA in situ); 1 more
- uacab: (Segmentation:14-19 somites, RNA in situ); (Segmentation:26+ somites, RNA in situ); 7 more
- tmem38a: (Pharyngula:High-pec, RNA in situ); (Pharyngula:Prim-25, RNA in situ); 5 more
- sema6d: (Pharyngula:Prim-25, RNA in situ); (Pharyngula:Prim-15, RNA in situ)
- myod1: (Pharyngula:Prim-25, RNA in situ) PMID:38542412; (Segmentation:26+ somites, RNA in situ) PMID:31527654; 20 more
- ghrb: (Hatching:Long-pec, RNA in situ) PMID:20230916
- tnni2a.4: (Pharyngula:Prim-5, RNA in situ); (Hatching:Long-pec, RNA in situ); 5 more
- irf2bp2a: (Pharyngula:Prim-5, RNA in situ); (Segmentation:20-25 somites, RNA in situ); 1 more
- asb2b: (Pharyngula:Prim-25, RNA in situ); (Pharyngula:Prim-15, RNA in situ); 3 more
- flii: (Pharyngula:Prim-5, RNA in situ) PMID:21554867; (Hatching:Long-pec, RNA in situ) PMID:21554867; 2 more
- mdh2: (Segmentation:26+ somites, RNA in situ); (Pharyngula:Prim-25, RNA in situ); 5 more
- atp5po: (Segmentation:26+ somites, RNA in situ); (Segmentation:20-25 somites, RNA in situ); 3 more
- actc1b: (Pharyngula:Prim-15, RNA in situ); (Pharyngula:Prim-5, RNA in situ); 5 more
- svila: (Pharyngula:Prim-25, RNA in situ); (Segmentation:26+ somites, RNA in situ); 4 more
- egfl6: (Segmentation:20-25 somites, RNA in situ); (Pharyngula:Prim-5, RNA in situ); 5 more
- tgm2a: (Segmentation:20-25 somites, RNA in situ); (Pharyngula:Prim-15, RNA in situ); 4 more
- tmco1: (Pharyngula:Prim-5, RNA in situ); (Segmentation:26+ somites, RNA in situ); 1 more
- eno2: (Pharyngula:Prim-5, RNA in situ); (Pharyngula:Prim-15, RNA in situ); 5 more
- gpd2 (glycerol-3-phosphate dehydrogenase 2 (mitochondrial)): (Pharyngula:Prim-5, RNA in situ); (Pharyngula:Prim-15, RNA in situ); 3 more
- asb5b: (Pharyngula:Prim-5, RNA in situ); (Segmentation:26+ somites, RNA in situ); 1 more
- ccn2a: (Pharyngula:Prim-25, RNA in situ); (Pharyngula:High-pec, RNA in situ); 2 more
- fgf13a: (Pharyngula:Prim-25, RNA in situ); (Larval:Protruding-mouth, RNA in situ) PMID:27593944; 4 more
- ppp3cca: (Pharyngula:Prim-5, RNA in situ); (Pharyngula:Prim-25, RNA in situ); 3 more
- sb:eu285: (Hatching:Long-pec, RNA in situ); (Pharyngula:Prim-25, RNA in situ); 5 more
- zgc:113276 (zgc:113276): (Pharyngula:Prim-5, RNA in situ); (Pharyngula:Prim-25, RNA in situ); 3 more
- im:7151847: (Pharyngula:High-pec, RNA in situ); (Segmentation:26+ somites, RNA in situ); 5 more
- abce1: (Pharyngula:Prim-5, RNA in situ); (Segmentation:26+ somites, RNA in situ); 1 more
- hes1: (Pharyngula:Prim-25, RNA in situ); (Pharyngula:Prim-15, RNA in situ)
- ptch2: (Pharyngula:Prim-5, RNA in situ) PMID:12867027; (Pharyngula:Prim-15, RNA in situ) PMID:24339784; 3 more
- cdh2 (cadherin 2, type 1, N-cadherin (neuronal)): (Segmentation:20-25 somites, RNA in situ) PMID:17849437; (Segmentation:20-25 somites, RNA in situ) PMID:14667409
- myom1a: (Pharyngula:High-pec, RNA in situ); (Segmentation:26+ somites, RNA in situ); 6 more
- utp20: (Segmentation:26+ somites, RNA in situ); (Segmentation:20-25 somites, RNA in situ); 3 more
- tpma (alpha-tropomyosin): (Larval:Day 5, RNA in situ); (Hatching:Long-pec, RNA in situ); 8 more
- pno1: (Segmentation:20-25 somites, RNA in situ); (Pharyngula:Prim-5, RNA in situ); 1 more
- mymk: (Segmentation:10-13 somites, RNA in situ) PMID:29078404; (Larval:Days 14-20, RNA in situ) PMID:32165147; 3 more
- dlat: (Segmentation:14-19 somites, RNA in situ) PMID:19007914; (Pharyngula:Prim-5, RNA in situ) PMID:19007914; 3 more
- musk: (Segmentation:26+ somites, RNA in situ); (Segmentation:20-25 somites, RNA in situ); 4 more
- ktn1: (Pharyngula:Prim-5, RNA in situ); (Segmentation:20-25 somites, RNA in situ); 3 more
- pdlim3b: (Pharyngula:Prim-15, RNA in situ) PMID:17045553; (Segmentation:20-25 somites, RNA in situ); 3 more
- slc2a8: (Larval:Protruding-mouth, RNA in situ) PMID:19458281
- nr6a1a: (Segmentation:20-25 somites, RNA in situ); (Pharyngula:Prim-5, RNA in situ); 1 more
- svopl (SVOP-like): (Pharyngula:Prim-15, RNA in situ); (Segmentation:26+ somites, RNA in situ); 3 more
- im:7148428: (Pharyngula:Prim-5, RNA in situ); (Hatching:Long-pec, RNA in situ); 6 more
- cav3: (Pharyngula:Prim-5, RNA in situ); (Pharyngula:Prim-5, RNA in situ) PMID:15888488; 9 more
- fxr1: (Segmentation:26+ somites, RNA in situ); (Segmentation:20-25 somites, RNA in situ); 3 more
- slc25a4: (Pharyngula:Prim-15, RNA in situ); (Pharyngula:Prim-5, RNA in situ); 6 more
- xkrx (XK related X-linked): (Pharyngula:Prim-5, RNA in situ); (Segmentation:20-25 somites, RNA in situ); 1 more
- bcl6aa: (Pharyngula:Prim-5, RNA in situ); (Segmentation:26+ somites, RNA in situ); 1 more
- cers5: (Larval:Day 5, RNA in situ) PMID:23203913; (Hatching:Long-pec, RNA in situ) PMID:23203913
- p4ha3 (prolyl 4-hydroxylase, alpha polypeptide III): (Segmentation:20-25 somites, RNA in situ); (Segmentation:26+ somites, RNA in situ); 1 more
- prkcda (protein kinase C, delta a): (Pharyngula:Prim-25, RNA in situ); (Pharyngula:Prim-15, RNA in situ)
- metap1: (Pharyngula:Prim-25, RNA in situ); (Pharyngula:Prim-15, RNA in situ); 3 more
- pwp2h: (Segmentation:26+ somites, RNA in situ); (Segmentation:20-25 somites, RNA in situ); 4 more
- chac1: (Pharyngula:Prim-25, RNA in situ); (Pharyngula:Prim-5, RNA in situ) PMID:31189567; 8 more
- gja2: (Hatching:Long-pec, RNA in situ); (Pharyngula:Prim-5, RNA in situ); 3 more
- quob: (Pharyngula:Prim-5, RNA in situ); (Segmentation:20-25 somites, RNA in situ); 2 more
- trmt1 (tRNA methyltransferase 1): (Segmentation:14-19 somites, RNA in situ)
- prelid3b: (Segmentation:26+ somites, RNA in situ); (Pharyngula:Prim-5, RNA in situ); 1 more
- ndufa2: (Segmentation:26+ somites, RNA in situ); (Pharyngula:Prim-5, RNA in situ); 5 more
- kbtbd12: (Pharyngula:Prim-5, RNA in situ); (Segmentation:26+ somites, RNA in situ); 5 more
- lpin1a: (Larval:Day 6, RNA in situ) PMID:33456573; (Hatching:Long-pec, immunohistochemistry) PMID:33456573
- igfbp5b: (Pharyngula:Prim-5, RNA in situ); (Segmentation:20-25 somites, RNA in situ); 5 more
- ell2 (elongation factor for RNA polymerase II 2): (Segmentation:26+ somites, RNA in situ); (Pharyngula:Prim-5, RNA in situ); 1 more
- slc7a1a: (Larval:Protruding-mouth, RNA in situ) PMID:32980952
- im:6801444: (Hatching:Long-pec, RNA in situ); (Pharyngula:Prim-25, RNA in situ); 5 more
- ndufb6: (Pharyngula:High-pec, RNA in situ); (Pharyngula:Prim-15, RNA in situ); 5 more
- fermt2: (Pharyngula:Prim-15, RNA in situ); (Pharyngula:Prim-25, RNA in situ)
- aldh4a1: (Segmentation:20-25 somites, RNA in situ); (Pharyngula:Prim-15, RNA in situ); 3 more
- anxa11a: (Segmentation:26+ somites, RNA in situ); (Pharyngula:Prim-5, RNA in situ); 1 more
- vbp1: (Segmentation:26+ somites, RNA in situ); (Pharyngula:Prim-5, RNA in situ); 1 more
- efna1b: (Segmentation:20-25 somites, RNA in situ); (Pharyngula:Prim-25, RNA in situ); 3 more
- atp1b3b: (Pharyngula:Prim-5, RNA in situ); (Hatching:Long-pec, RNA in situ); 5 more
- calr3b (calreticulin 3b): (Segmentation:26+ somites, RNA in situ); (Segmentation:20-25 somites, RNA in situ); 1 more
- mrps27: (Pharyngula:Prim-5, RNA in situ); (Segmentation:20-25 somites, RNA in situ); 5 more
- tcea3: (Pharyngula:Prim-25, RNA in situ); (Pharyngula:Prim-5, RNA in situ); 3 more
- dhtkd1: (Pharyngula:Prim-5, RNA in situ); (Pharyngula:Prim-25, RNA in situ); 3 more
- uts2r3: (Pharyngula:Prim-15, expression assay) PMID:30420648
- immt: (Pharyngula:Prim-15, RNA in situ); (Segmentation:26+ somites, RNA in situ); 3 more
- sgms2b: (Hatching:Long-pec, RNA in situ) PMID:41143154
- dhrs7ca: (Pharyngula:Prim-5, RNA in situ); (Pharyngula:Prim-25, RNA in situ); 3 more
- stac3 (SH3 and cysteine rich domain 3): (Pharyngula:High-pec, RNA in situ); (Pharyngula:Prim-5, RNA in situ); 8 more
- ngfb: (Pharyngula:Prim-25, RNA in situ); (Pharyngula:Prim-15, RNA in situ)
- cox17: (Pharyngula:Prim-15, RNA in situ); (Segmentation:20-25 somites, RNA in situ); 6 more
- surf6: (Segmentation:20-25 somites, RNA in situ); (Pharyngula:Prim-5, RNA in situ); 1 more
- fktn: (Segmentation:14-19 somites, RNA in situ) PMID:18632251
- ttn.1: (Segmentation:26+ somites, RNA in situ); (Pharyngula:Prim-5, RNA in situ); 7 more
- angptl7 (angiopoietin like 7): (Pharyngula:High-pec, RNA in situ); (Hatching:Long-pec, RNA in situ)
- klhl41b: (Segmentation:26+ somites, RNA in situ); (Segmentation:20-25 somites, RNA in situ); 2 more
- im:6896270: (Pharyngula:Prim-25, RNA in situ); (Segmentation:20-25 somites, RNA in situ); 3 more
- gdf10a: (Segmentation:20-25 somites, RNA in situ); (Pharyngula:Prim-25, RNA in situ); 3 more
- hsp70.1 (heat shock cognate 70-kd protein, tandem duplicate 1): (Adult, RT-PCR) PMID:39915694
- sb:eu783: (Hatching:Long-pec, RNA in situ); (Segmentation:26+ somites, RNA in situ); 6 more
- naa50: (Segmentation:10-13 somites, RNA in situ) PMID:19007914; (Segmentation:14-19 somites, RNA in situ) PMID:19007914
- rgs3b: (Hatching:Long-pec, RNA in situ); (Pharyngula:Prim-5, RNA in situ); 6 more
- nr2f5: (Pharyngula:Prim-5, RNA in situ); (Segmentation:20-25 somites, RNA in situ); 1 more
- grem1b: (Hatching:Long-pec, RNA in situ); (Pharyngula:Prim-25, RNA in situ); 2 more
- capn1b: (Pharyngula:Prim-5, RNA in situ) PMID:18265014
- atp2a1: (Segmentation:14-19 somites, RNA in situ); (Segmentation:26+ somites, RNA in situ); 2 more
- tmem161a: (Pharyngula:Prim-15, RNA in situ); (Pharyngula:High-pec, RNA in situ); 5 more
- chrna1: (Larval:Protruding-mouth, expression assay) PMID:26343454; (Larval:Protruding-mouth, expression assay) PMID:38128568; 14 more
- mdh1ab: (Pharyngula:Prim-15, RNA in situ); (Segmentation:20-25 somites, RNA in situ); 3 more
- pomt1: (Segmentation:14-19 somites, RNA in situ) PMID:18632251
- lipg: (Pharyngula:Prim-5, RNA in situ); (Pharyngula:Prim-25, RNA in situ); 3 more
- cavin4b: (Segmentation:20-25 somites, RNA in situ); (Pharyngula:Prim-5, RNA in situ); 6 more
- srla: (Segmentation:20-25 somites, RNA in situ); (Segmentation:14-19 somites, RNA in situ); 6 more
- pax9: (Pharyngula:Prim-15, RNA in situ); (Pharyngula:Prim-25, RNA in situ); 2 more
- fryb: (Segmentation:20-25 somites, RNA in situ); (Pharyngula:Prim-5, RNA in situ); 2 more
- bzw2: (Pharyngula:Prim-25, RNA in situ); (Segmentation:26+ somites, RNA in situ); 5 more
- col22a1 (collagen, type XXII, alpha 1): (Pharyngula:Prim-5, RNA in situ) PMID:30541770; (Larval:Day 4, RNA in situ) PMID:30541770; 7 more
- eif2b5: (Pharyngula:Prim-25, RNA in situ); (Pharyngula:High-pec, RNA in situ); 5 more
- dlst: (Pharyngula:Prim-25, RNA in situ); (Hatching:Long-pec, RNA in situ); 2 more
